# gastric ulcer

Organism: Caenorhabditis elegans
Source: Alliance of Genome Resources disease annotations
Evidence codes: IEA electronic annotation

Ulceration of the GASTRIC MUCOSA due to contact with GASTRIC JUICE. It is often associated with HELICOBACTER PYLORI infection or consumption of nonsteroidal anti-inflammatory drugs (NSAIDS).

Associated genes (28):
- adah-1 (adenosine deaminase): marker via orthology, IEA based on ADA (Hsa)
- ced-3 (Cell death protein 3 subunit p17): marker via orthology, IEA based on Casp3 (Rno)
- ced-9 (Apoptosis regulator ced-9): implicated via orthology, IEA based on Bcl2 (Rno), Bcl2l1 (Rno)
- cle-1 (Collagen alpha-1(XVIII) chain;Endostatin domain-containing protein;Fibronectin type-III domain-containing protein): marker via orthology, IEA based on Col18a1 (Rno)
- cri-2 (Putative metalloproteinase inhibitor tag-225): marker via orthology, IEA based on Timp1 (Rno)
- ctl-1 (Catalase-2): marker via orthology, IEA based on Cat (Rno)
- ctl-2 (Peroxisomal catalase 1): marker via orthology, IEA based on Cat (Rno)
- ctl-3 (Catalase): marker via orthology, IEA based on Cat (Rno)
- daf-16 (Forkhead box protein O): marker via orthology, IEA based on Foxo4 (Rno)
- ensh-1 (Fibrinogen C-terminal domain-containing protein): marker via orthology, IEA based on Angpt1 (Rno), Angpt2 (Rno)
- F25D1.3 (Interleukin-17): marker via orthology, IEA based on Il25 (Rno)
- K03B8.6 (uncharacterized protein): marker via orthology, IEA based on Mmp9 (Rno)
- let-756 (Protein let-756): implicated via orthology, IEA based on FGF2 (Hsa)
- mpk-1 (Mitogen-activated protein kinase mpk-1): implicated via orthology, IEA based on Mapk1 (Rno), Mapk3 (Rno)
- ntc-1 (Nematocin): implicated via orthology, IEA based on Oxt (Rno)
- ntr-1 (G-protein coupled receptors family 1 profile domain-containing protein;Nematocin receptor 1): implicated via orthology, IEA based on Oxtr (Rno)
- ntr-2 (Nematocin receptor 2): implicated via orthology, IEA based on Oxtr (Rno)
- ocr-1 (ANK_REP_REGION domain-containing protein;Ion transport domain-containing protein): implicated via orthology, IEA based on Trpv1 (Rno)
- ocr-4 (Ion transport domain-containing protein): implicated via orthology, IEA based on Trpv1 (Rno)
- osm-9 (Ion transport domain-containing protein): implicated via orthology, IEA based on Trpv1 (Rno)
- srp-2 (Serpin domain-containing protein): implicated via orthology, IEA based on Agt (Rno)
- srp-6 (Serpin domain-containing protein): implicated via orthology, IEA based on Agt (Rno)
- srp-7 (Serpin domain-containing protein): implicated via orthology, IEA based on Agt (Rno)
- srp-8 (Serpin domain-containing protein): implicated via orthology, IEA based on Agt (Rno)
- zmp-2 (Matrix metalloproteinase-B): marker via orthology, IEA based on Mmp9 (Rno)
- zmp-3 (Matrix metalloproteinase-C): marker via orthology, IEA based on Mmp9 (Rno)
- zmp-5 (Peptidase metallopeptidase domain-containing protein): marker via orthology, IEA based on Mmp13 (Rno), Mmp2 (Rno), Mmp3 (Rno)
- zmp-6 (Peptidase metallopeptidase domain-containing protein): marker via orthology, IEA based on Mmp13 (Rno), Mmp3 (Rno)

Identifier: DOID:10808
Synonyms: acute gastric ulcer with haemorrhage and perforation; acute gastric ulcer with hemorrhage and obstruction; acute gastric ulcer with hemorrhage and perforation; acute gastric ulcer with hemorrhage and perforation, with obstruction; acute gastric ulcer with hemorrhage and perforation, without mention of obstruction; acute gastric ulcer with hemorrhage AND with perforation but without obstruction
Parent terms: is a peptic ulcer disease
